Phenotype: decreased response to leptin
Species: Mus musculus
Database: Mouse Genome Informatics, Mammalian Phenotype annotations of single-gene genotypes
Description: less than the expected ability of leptin to modulate energy intake and energy expenditure
Identifier: MP:0014441
Parent terms: is a abnormal response to leptin

Genes whose perturbation gives this phenotype (6):
- Brs3 (bombesin-like receptor 3): Brs3<tm1Hoh>/Brs3<tm1Hoh> PMID:9367152
- Hrh3 (histamine receptor H3): Hrh3<tm1Kot>/Hrh3<tm1Kot> PMID:12488429
- Npy2r (neuropeptide Y receptor Y2): Npy2r<tm1Pern>/Npy2r<tm1Pern> PMID:10502824
- Pomc (pro-opiomelanocortin-alpha): Pomc<tm1Sora>/Pomc<tm1Sora> PMID:15070780
- Lepr (leptin receptor): Lepr<db>/Lepr<+> PMID:11416008
- Il1r1 (interleukin 1 receptor, type I): Il1r1<tm1Imx>/Il1r1<tm1Imx> PMID:16644674
